# LC1SQSF

Organism: Homo sapiens
Source: Harmonizome dataset CCLE Cell Line Gene Expression Profiles
Set type: cell line
Association: gene-cell line associations by differential expression of gene across cell lines
Measurement: gene expression by microarray

A immortal human cell line cell that has the characteristics: Lung Cancer-1/squamous, serum-free cultured (Cell Line Ontology, CLO_0050066)

High expression (423):
SOST, AFM, DHFR2, GBP6, RNF168, GCLM, RIT1, SESN3, ACAP2, NAP1L2, PIGX, PDCD10, SENP5, NSUN3, LMLN, MYNN, CSNK1G3, GAB4, YWHAG, LOC728819, LILRB5, UBXN7, RPL35A, NCBP2, SLC38A6,
SPARCL1, SPTSSA, SLC25A51, COA6, SEC62, DIRAS2, SRFBP1, ABCA13, CEP19, LSG1, LOC284788, THAP5, LOC100506236, TP63, WDR53, DGKG, ADSS2, PHC3, TBCCD1, OR2B2, AOC2, MAGEA4, EIF5A2, ZNF280C, SFXN1,
ADAM17, NMRAL2P, SNORA72, FZD6, HOXD12, RASGEF1C, SPRTN, STARD7, TTF2, NXPE3, PHF3, TM2D1, EXOC3-AS1, ITM2B, KRABD5, NTRK2, PPP1R3F, HAPSTR1, TRIM59, TIGD4, NCKAP1, BPIFB6, DCUN1D1, WNT2B, ESRG,
CREG1, EVA1C, EID3, CIMAP2, GARIN4, KRT75, TMTC1, TMEM116, DNAJB4, FBXO40, CCL27, LALBA, SELENOI, DLX4, C2orf69, NOTCH3, LOC401324, IRF2BPL, SLC26A1, TREML3P, HPD, TUBA8, PHAX, CBY2, KCTD18,
CAMSAP2, PAK2, MIR4453HG, TTC23L, TNPO1, ZNF778, MORN1, KLRD1, KRTDAP, ABCC2, ATP11B, STEEP1, CFAP53, SLC71A1, MYO15A, CAPS2, KTN1, SOFU1, IQCN, SELENOF, ZNF644, ADH7, OSGIN2, LYVE1, NFE2L2,
GSTM3, B4GALNT1, LINC00314, OPRK1, GPR37L1, CLDN20, MRGPRX1, TMEM64, XXYLT1, MYORG, TMEM69, SDHAF3, NUDT2, FAM238C, CALR3, STXBP3, TBL1XR1, MYADML2, HSPA1B, MIGA1, FETUB, DPY19L4, ABCC1, LILRB3, CFAP73,
CYP4F11, TDP2, ARL13B, GOT1L1, PPP1R2, SERPINB11, PDZD7, LOC646214, ZNF354C, LOC100507630, MAGI2, PURA, MEGF9, POM121L9P, ZAN, WDR44, GTF2F2, SACK1C, ZNF366, CIMIP6, LOC100506107, CNOT6, SKIL, CIMIP4, ZBTB5,
FYTTD1, LRP12, INVS, FBXO45, NCOA3, FAM219A, CLDND1, SPEM2, SIPA1L2, FAM90A1, SPAG8, POU3F4, SRP9, PURB, GAST, MAGEF1, JADE2, AVPR2, CDK5RAP2, DICER1-AS1, SCAMP1, DCAF10, FAM20B, NDFIP1, PIK3CA,
SLC35F5, YIPF4, ZBTB41, LOC728024, CABYR, LOC100506207, AOPEP, PRRC1, SOWAHC, PDHA2, TESK1, LOC100289361, TRBV24-1, NLRP8, PLEKHA3, PRDM9, ALDH3A2, C14orf180, SPMIP8, SLC52A1, LOC100132891, DMP1, FAF2, DNTTIP2, MAP3K2,
ADHFE1, LRIG3, DSPP, VWA3A, WWC2-AS2, AHR, RASGEF1A, KRT74, SLC30A3, NBN, KIAA1191, AOC3, SLC7A8, KCNJ2-AS1, ZCCHC13, TAC4, PPP1CB, FLJ30679, ARL15, KRTAP10-11, DHRS7C, ADSS1, CRIPT, TLK1, RSPH6A,
XPOT, ANKRD33, CMA1, SLC30A6, HGC6.3, LMOD2, GREP1, MAGI1-IT1, TGM3, ZFAND5, ZNF639, VCP, TIGD1, ANKRD60, TEX22, KRTAP19-3, SNORA74A, DNM1P46, FNDC7, ACTL6A, SLC5A12, TSPYL5, H2BC5, FBXW2, TAF7,
GARIN1B, KPNA2, TPRG1, RBM12B, HSPB3, RNF217, RFPL1S, KLHL10, PRKCI, NMUR1, MFF, XAGE3, RB1CC1, KCNC3, CALN1, AMMECR1, CTCFL, VIT, CDX4, SAP25, KCNJ2, GOLIM4, UBA2, MAN1A2, UBAP2,
CACHD1, TRIML1, LINC00290, MSC, LOC100506406, CLEC2L, DCAF12, KRT6B, ABHD3, EHHADH, RBIS, UBR3, XGY2, CCDC27, FAM91A1, LOC100507506, PRKAB2, SPTLC1, SLC46A2, SLC44A1, SIAH1, NXF5, ARL6, DIRAS1, ABCB6,
LRTM2, PART1, KRT6A, AEBP2, ACTR3, MKRN7P, CYP4F22, ENPP7, CYP4F8, ZHX1, LOC100128840, CANX, ART1, SERPINA7, CFAP100, LOH12CR2, FAM228A, KRT16, LOC284600, LOC440173, SDK2, SLC30A5, COL24A1, NAB1, TMEM239,
RNF112, DEFB125, ACP4, PRDX1, OR4D1, LOC400548, XIAP, DCAF12L2, CCDC38, ACVR1C, OSGIN1, LOC339803, OMA1, SLC24A2, GPRASP3, NSD1, IL25, LILRA4, FAM47B, TSPEAR-AS2, TKTL2, GREB1, TP53TG5, PRDX6, THSD7B,
KLK2, UBQLN1, CYP46A1, SMNDC1, PZP, BICD2, KLHL24, PRB1, CARMIL3, OLFM1, FXR1, KRT79, RNF44, LOC100506374, DVL3, SFT2D3, PI3, WNT5A, SLC7A11, ARL6IP6, ACKR3, CSTA, CD9, RPL5, UBXN2A,
ANGPTL8, TRHR, ADAM23, ZNF599, DRC9, LOC100506358, IBSP, FBXO30, NENF, LOC100129361, CNGA4, JOSD1, TXNDC2, TFRC, LOC340107, OTUD1, LINC02907, LOC100507419, LINC00410, SPAG16, RPS6KC1, ITGB8, NEUROG2

Low expression (490):
TARS1, PQBP1, UXT, TTC31, UBA1, NELFB, ARFRP1, AMIGO3, IDH3B, ANKLE2, LYPLA2, ABCA11P, NUBP1, KHDC3L, CCNG1, RHOT2, BNIP1, NDUFB11, RNF126P1, RNF126, FBXL6, PHETA1, PLEKHJ1, GPKOW, TIMM17B,
GRIPAP1, KAT5, UBOX5, ZNF721, WDR13, ARVCF, GPS1, RBM3, RETSAT, CYP2A7, RELT, MED14, ZNF76, TBC1D25, ZBTB47, CYP7A1, RRP1, ARAF, ETV7, TADA2B, CCDC9, SLC35A2, HNRNPDL, C1orf159, TELO2,
CLK3, GPS2, FTSJ1, URM1, EFL1, PMPCA, STX10, TSR2, DYDC2, LMBRD1, DLG4, ARL6IP4, MKRN2, DAGLB, CCNH, CNIH2, BGN, INTS12, DPM2, ANKS3, EPN1, SLC1A6, FBXW5, GPAT4, MEGF10,
MPDU1, CNOT8, TAS2R9, PSMD13, CAV3, TSC2, EDF1, LRRC46, ACTB, LSM3, VPS26C, ANAPC15, CFAP65, MACROH2A1, CPSF1, ACTR1A, MRPL22, IGHMBP2, LOC100506124, C19orf25, RIOK2, RFNG, RASSF1, EDC3, ACAA2,
RAB1B, LINC00163, ASPSCR1, GAK, RWDD2A, ARFGAP2, TRAF2, SOD3, TUBGCP2, MOGAT3, TMEM222, PPT2, LOC100130987, TMC7, ZCCHC3, TSSC4, SOWAHA, ARPC4, HDAC6, CELF3, SURF2, MGAT5B, ATP5MG, THOP1, TUSC2,
SLC25A6, CDC16, RNF208, TMEM161B, GORASP1, UBL7, PPP1CA, CLP1, CCT8L2, PUF60, POLN, WDR27, AIP, GALE, RBM10, CCDC51, FAAP20, HPX, ARRDC1, ACIN1, TCN1, SNX1, ACSBG2, CDKN2D, SPTBN5,
EPYC, FXR2, MED22, CCDC22, SF3B2, UPF3A, PAX5, ASMTL, HSF1, DNAAF10, CXCR3, IL13RA2, SHARPIN, MFSD12, ZRSR2, IL20, C8G, TLCD3B, MTMR14, USP9X, FN3K, TTLL4, SCYL1, ENDOG, LOC100506827,
CXorf38, RPS6KB2, CNMD, CFAP44, PPP5C, HGS, FABP2, ATP5F1C, DFFA, ADAT3, LINC03040, VPS33B, CFAP184, RNF123, SLC9A5, TMX2, TXNIP, CAPZB, CTC1, CNGB1, RHOA, SH3GLB2, DGUOK, ZNF787, ZNF660,
HESX1, RELA, TXNRD2, EIF5A, CDK16, CCT7, RPS14, TOMM34, DDX3X, MAMDC4, UBE4A, NDUFA12, PDCD2, PDXDC1, C3orf38, ZNF654, ZW10, FARSA, ZNF22, AP2A2, POLE, RGL3, AMBRA1, SEC11A, TSC22D4,
RASGRF1, PLP1, UCHL3, EMX2OS, ACTR8, LOC100289495, THSD7A, ATP6AP2, LOC100129620, MISP, MOGS, LRBA, MRPS2, ATAD3B, SSNA1, PDE8A, UMOD, MROH1, CSNK1D, GTF3C1, MYLK-AS1, HMBS, DNM2, ITFG2, E4F1,
ZSCAN30, RASAL3, TEX29, MTCH2, METTL21C, LHB, COX7C, KRABD4, PPCDC, NUP98, MRPS11, QARS, USP4, SLC37A4, CSNK2A1, MPI, LRPAP1, CYP11B2, FBLN7, RRP7A, ZNF106, FKBP8, ZNF511, ELK1, DROSHA,
DOHH, CFI, FIG4, KCNQ2, ADD1, ALKBH4, SAP18, MMS19, UPP2, MAP2K2, UBE2N, RXRB, GPR174, MIGA2, CAPN6, ZNF428, PTPA, HOTTIP, TXN2, PHC2, ITPA, ZFPL1, TWF2, VTCN1, PHF23,
BSG, CSK, KCTD5, DCAF11, UBE2J2, GCOM1, HINFP, ARHGEF17, UBE2J1, OGFOD3, RBM22, CBLN1, AKAP8L, ANAPC2, BCKDHB, FAM89B, UNC45A, MUS81, IGLV2-14, DCTN6, ARHGEF3, PI16, FAAP100, ZNF441, TBC1D2B,
UQCRC1, MAP3K9, PICALM, NPRL3, AFG1L, HIGD1A, AURKB, SORCS1, OGFR, SPATA31F1, SOX21, RAD9A, HEXA, COX6B1, RAB5C, FOLR3, LOC440704, ACOX3, XPO7, SENP8, LRRC56, NT5DC3, MLST8, ATP5PO, SKIC3,
TFE3, GMDS, QPCTL, NACC1, ZNF524, IP6K1, DNAJC11, IMP3, LTK, PPP2R1A, SNAPC2, GMEB1, VPS16, ICAM4, UQCRC2, DDX4, TMEM129, CDC123, KLHL18, SLC49A3, ARIH1, STRIP2, DEFB124, AKAP17A, DHX15,
NOP9, MBD3, SLC25A10, NIPAL2, MRPL28, SCAMP2, HDAC7, BIN3, XPC, DDB2, LGI2, HAPLN3, CTNNBIP1, INPP5J, STX18, HIKESHI, SSRP1, MRGPRX3, ARL6IP5, KDM6A, RANGAP1, MRPS33, BRD9, NDUFAF3, RIPPLY2,
LOC283038, ST6GALNAC6, ZDHHC5, SGTA, ULK4, SLC52A2, CCDC120, PSMB1, NAA80, PIK3R2, EBP, MYCBP2, TLE5, CNOT10, ZSCAN10, SGIP1, PRKCG, GSG1, PPIEL, MAP2K1, DRD4, IP6K2, PCBP1-AS1, ANAPC7, LINC00460,
SERAC1, VARS1, GAPDH, ATP5F1D, WDR1, SEC13, COX7A2, IDH3G, ATP6V0C, RHEX, PCBP4, OCEL1, ZNF836, GTF2H5, KANK1, NARS2, RRP9, ABHD14B, RPL8, LOC90784, SLC75A1, ARSF, PIGL, STIP1, LINC02912,
TOP3B, AHI1, NFKBID, VIP, KL, SMYD5, ATP5ME, UGT2B17, PHKA2, PRKAR2A, NEUROD2, PRKY, OXSR1, ACTN2, NUP188, ADGRL4, MAP3K11, DNASE1, ARHGEF7, CKLF, CABS1, PEX7, ADARB1, ACOX2, AP1B1,
SEC24C, ZFAND2B, HTRA2, ABCC12, PPIL2, ASIC1, PSPC1, SRPK3, UQCR10, MRPL46, SUV39H1, TPRKB, FBXW9, RP9P, MXD4
